# 6-aminohexanoic acid

Organism: Homo sapiens
Source: DSigDB
Evidence: text mining of abstracts

Genes named with it (8):
- CYLD (CYLD lysine 63 deubiquitinase): PMID 23664067, 23568381, 22491801, 21725065, 24932675, 23371542
- EGFR (epidermal growth factor receptor): PMID 22987085, 24151090, 22450065, 23158210, 24510732
- F3 (coagulation factor III, tissue factor): PMID 23406662, 22918041, 21316746, 22695446, 20670435
- F9 (coagulation factor IX): PMID 23052909, 23468963, 21998162, 22918041, 21316746, 23955184
- PLAT (plasminogen activator, tissue type): PMID 24118238, 20519417, 20697046, 23658816, 19996088, 23406662
- PLAU (plasminogen activator, urokinase): PMID 20435890, 19996088, 22918041, 20445443, 20186923
- PLG (plasminogen): PMID 20417774, 20407341, 20390229, 20390229, 21632285, 21729749
- SSTR4 (somatostatin receptor 4): PMID 23567951, 20870150, 22358242, 22226021, 24508213
